Organism: Homo sapiens
Source: Harmonizome dataset GO Biological Process Annotations
Set type: biological process
Association: gene-biological process associations from curated gene annotations
Measurement: association by literature curation

Genes (24):
- DRD3 (dopamine receptor D3)
- HRH4 (histamine receptor H4)
- GPR87 (G protein-coupled receptor 87)
- ADRA2A (adrenoceptor alpha 2A)
- GNAI3 (G protein subunit alpha i3)
- GRM2 (glutamate metabotropic receptor 2)
- GALR3 (galanin receptor 3)
- GALR1 (galanin receptor 1)
- GABBR1 (gamma-aminobutyric acid type B receptor subunit 1)
- GALR2 (galanin receptor 2)
- DRD2 (dopamine receptor D2)
- GNAI2 (G protein subunit alpha i2)
- PALM (paralemmin)
- OPRM1 (opioid receptor mu 1)
- P2RY13 (purinergic receptor P2Y13)
- HRH3 (histamine receptor H3)
- DRD4 (dopamine receptor D4)
- PRKCA (protein kinase C alpha)
- GABBR2 (gamma-aminobutyric acid type B receptor subunit 2)
- GRM3 (glutamate metabotropic receptor 3)
- LTB4R2 (leukotriene B4 receptor 2)
- NPR3 (natriuretic peptide receptor 3)
- EDNRB (endothelin receptor type B)
- CCR2 (C-C motif chemokine receptor 2)

Gene list: negative regulation of adenylate cyclase activity
Any process that stops, prevents, or reduces the frequency, rate or extent of adenylate cyclase activity. (Gene Ontology, GO_0007194)
Link: http://amigo.geneontology.org/amigo/term/GO:0007194
